# Specific anti-polysaccharide antibody deficiency

Organism: Homo sapiens
Source: DisGeNET, all sources
Class: Finding

Score 0.1 to 0.3 (6):
FAS FASLG CASP10 PRKCD WAS RASGRP1

UMLS: C4021747
